GO term: Atg12 activating enzyme activity
Species: Canis lupus familiaris
Database: Gene Ontology annotations
Description: Catalysis of the activation of the small ubiquitin-related modifier APG12, through the formation of an ATP-dependent high-energy thiolester bond.
Identifier: GO:0019778
Parent terms: is a ubiquitin-like modifier activating enzyme activity
Aspect: molecular function
Evidence codes: IEA electronic annotation

Genes annotated directly (1):
- ATG7 (autophagy related 7): enables, IEA
